GO term: tumor necrosis factor receptor binding
Species: Xenopus laevis
Database: Gene Ontology annotations
Description: Binding to a tumor necrosis factor receptor.
Identifier: GO:0005164
Synonyms: TNF receptor binding
Parent terms: is a tumor necrosis factor receptor superfamily binding
Aspect: molecular function
Evidence codes: IEA electronic annotation

Genes annotated directly: enables, IEA (26):
cd40lg.L, eda.L, eda.S, faslg.L, faslg.S, lta.L, lta.S, ltb.S, tnf.L, tnf.S, tnfsf10.L, tnfsf10.S, tnfsf10l.L, tnfsf11.S, tnfsf13b.L, tnfsf15.L, tnfsf15.S, traf2.L, traf2.S, traf3.L, traf3.S, traf4.L, traf5.L, traf6.L, traf6.S,
XB22061511.L
